Organism: Macaca mulatta
Source: Gene Ontology annotations
Aspect: biological process
Evidence codes: IBA biological aspect of ancestor; IEA electronic annotation

Genes annotated directly: involved in, IEA (21):
YAP1, DLL4, MESP1, EPN2, ZMIZ1, HES1, JAG1, GATA5, SRC, PDCD10, AAK1, HES5, WNT1, TP63, TSPAN5, TSPAN14, RHBDF2, TGFB2, CCN3, IL6ST, JAG2

Genes annotated directly: involved in, IBA (7):
TM2D3, RMP64, TM2D2, MRPL4, BMP2K, POGLUT1, TM2D1

GO term: positive regulation of Notch signaling pathway
Any process that activates or increases the frequency, rate or extent of the Notch signaling pathway.
Identifier: GO:0045747
Synonyms: positive regulation of N signaling pathway; positive regulation of N signalling pathway; positive regulation of Notch signalling pathway; up regulation of Notch signaling pathway; up-regulation of Notch signaling pathway; upregulation of Notch signaling pathway
Parent terms: is a regulation of Notch signaling pathway; is a positive regulation of signal transduction
Regulates: positively regulates Notch signaling pathway
